Disease: hypertrophic osteoarthropathy, primary, autosomal recessive, 2
Species: Homo sapiens
Database: GenCC gene-disease validity submissions
Identifier: MONDO:0013756

Genes (1):
- SLCO2A1 (solute carrier organic anion transporter family member 2A1): definitive (autosomal recessive, Ambry Genetics); strong (autosomal recessive, Genomics England PanelApp); strong (autosomal recessive, Labcorp Genetics (formerly Invitae)) PMID:19956003 PMID:20083684; strong (autosomal recessive, PanelApp Australia) PMID:22331663 PMID:23509104; 1 more
